# 18S rRNA (adenine(1779)-N(6)/adenine(1780)-N(6))-dimethyltransferase activity

Organism: Rattus norvegicus
Source: Gene Ontology annotations
Aspect: molecular function
Evidence codes: IEA electronic annotation; ISO sequence orthology

Catalysis of the reaction: 4 S-adenosyl-L-methionine + adenine(1779)/adenine(1780) in 18S rRNA = 4 S-adenosyl-L-homocysteine + N(6)-dimethyladenine(1779)/N(6)-dimethyladenine(1780) in 18S rRNA.

Genes annotated directly (1):
- Dimt1 (DIM1 rRNA methyltransferase and ribosome maturation factor): enables, IEA; ISO

Identifier: GO:0052909
Parent terms: is a rRNA (adenine-N6,N6-)-dimethyltransferase activity
